Organism: Homo sapiens
Source: Probes & Drugs

Targets (5):
- F2 (coagulation factor II, thrombin): biochemical pActivity 6.25
- KMT2A (lysine methyltransferase 2A): biochemical pActivity 5.65
- PSMD14 (proteasome 26S subunit, non-ATPase 14): biochemical pActivity 6.18
- HTT (huntingtin): biochemical pActivity 5.4
- MEN1 (menin 1): biochemical pActivity 5.65

Compound: PB49673382
